Organism: Candida dubliniensis CD36
Source: Gene Ontology annotations
Aspect: cellular component
Evidence codes: IEA electronic annotation

Genes annotated directly (2):
- CD36_06270 (uncharacterized protein): located in, IEA
- GLC7 (type 1 serine/threonine-protein phosphatase catalytic subunit): located in, IEA

GO term: cell cortex of non-growing cell tip
The region directly beneath the plasma membrane at the cell tip at which no growth takes place.
Identifier: GO:0140472
Parent terms: is a cell cortex of cell tip; part of non-growing cell tip
